Factor: ZNF644 (zinc finger protein 644)
Species: Homo sapiens
Database: ChIP-Atlas target genes
Method: ChIP-seq peaks within 1 kb of the transcription start site, averaged over public experiments; at most 1,000 genes are listed

Genes ranked by mean peak score (1000):
NPAS4, MTRNR2L2, MTRNR2L8, NOP53, HTR5A, UBE3C, ZNF595, XKR7, IQSEC3, LEMD2, NDUFAB1, TCERG1, ORC2, P4HB, MPND, CYB5R4, CPLX2, XPO6, ZSCAN31, RGPD2, RGPD1, GLRA1, NR3C1, FEM1A, TCEA2,
ARID4A, CALCOCO1, GPR155, PABPN1, CHGB, FRMD3, PAFAH2, TMEM181, OPLAH, PHF12, AP2S1, CCDC124, UCKL1, SUMO3, NRSN1, MMACHC, CCDC163, C1orf159, ZNF484, CELSR3, PANK4, PGP, CLPB, AHCYL2, BANP,
MYCL, UFD1, CDC45, TSLIG1, RBBP4, C1orf174, MED15, EPHA10, IFRD2, DDX23, CCDC174, CXXC1, HPCA, ST3GAL2, L1CAM, C15orf40, HIKESHI, SOX6, USP31, SUMO2, RRM1, CRADD, SHISA5, TNFSF4, SHLD1,
HM13, GSPT1, CSTF1, AURKA, TSNAXIP1, RANBP10, FBXL19, ANKS6, CCL15, SCARB1, PSMB5, PRCC, CHMP4B, BABAM1, NUDCD1, ADGRB3, ATP5MC2, CALR3, C19orf44, CCDC88A, PLEKHF2, TOR1A, BOD1, CDK5RAP2, CEP350,
TRPM6, ZBTB14, DOLPP1, TMEM115, GTF2H4, KDM3A, CCDC146, SMARCA4, TMBIM1, TPRKB, USF2, SLX4IP, INVS, ERP44, RAB7A, ADK, PPP1R21, USF1, CETN3, BMAL1, PPP1R12B, MAX, TM9SF4, SZRD1, SCNM1,
LYSMD1, MBIP, AHCTF1, SST, MTRNR2L9, C17orf58, FASTKD1, ING3, PAXBP1, METTL3, PEMT, NAPEPLD, TMTC3, CEP290, SNAP25, AP2A2, NUDT13, LZTR1, SLC39A3, CELF1, SH3GL1, MIER1, PDE4A, NR1H3, ACP2,
KAT7, TTC13, PRKCSH, ODAD3, ZNF649, TIGD2, STRIP1, DAZAP1, TRMT2A, RANBP1, TTC33, CRYBB2, CRTC2, HNRNPLL, SEC24C, BTNL10P, ARMC12, DGCR8, ZNF56P, C11orf58, IFTAP, DYNC1I2, PRR14, BARHL1, TBX6,
KDM7A, ZNF444, N4BP1, TPGS1, MAN2A2, AARS2, MOB1B, MARCHF2, CNOT1, ACACB, ORMDL3, ALG6, ZNF225, TTC39A, RBM45, ZNF585A, PPFIA4, UNK, PHB1, RNF130, NFE2, RNF19B, MEF2C, PNKD, AAMP,
RBM25, ADSS2, NGEF, DFFA, CLPX, ZMYM4, PDS5B, SNF8, ZNF300, UTP23, TIMM21, FBXO15, DNAH7, RALBP1, HACD2, ZNF350, IFRD1, SCYL3, RALGDS, SETDB2, CAB39L, INTS9, HMBOX1, PTRHD1, CENPO,
CAPN15, MRPL24, GFUS, ZFC3H1, THAP2, GNB1, RABGAP1L, SSBP1, SLC4A2, LARS1, CDK5, TSSC4, SYP, UBXN4, LHFPL5, RAB29, GPR137, CSDE1, MIA2, MFF, TFPT, PRPF31, THRAP3, USP48, MRPL45,
CABIN1, VCPIP1, C8orf44-SGK3, PSMD5, SRRM3, VPS35L, NUF2, CLSTN1, FAM222A, ATP5F1E, RIC8B, MTF2, STAU1, NTSR2, PTP4A3, GTPBP10, MMADHC, PPP5D1P, CALM3, MRPL52, TSC2, TMEM202, NTHL1, NAT8, ATXN7L2,
GFOD1, TBC1D17, CCDC90B, ALG1, AKT1S1, DSTYK, PPIL2, TMEM59, SULT1A4, SULT1A3, SLC35B4, SMURF1, RAB37, WDR7, H4C12, MAPK8IP2, PKLR, DYNC2I2, WDPCP, MDH1, SECISBP2L, PIGBOS1, PIGB, MICOS13, HSD11B1L,
GRHL1, CMSS1, BNIP3L, RPIA, PTBP1, ENGASE, DIP2A, CTNNB1, AP3B2, SCG3, STAU2, RBM47, KNL1, TYW2, TOR1AIP1, TNRC6A, PEX3, DDX56, ADAT2, FLYWCH1, TBL1X, TMEM43, CHCHD4, YPEL1, OTUD7A,
NDUFS4, ING4, WBP2, CHD7, TMEM69, SMYD5, GPBP1L1, KPNA5, ANKS4B, UBAP2L, LTAP1, ZFP37, NPPB, ELOC, GJA10, NPEPPS, H4C11, TMEM242, AHR, CDK5RAP1, ZNF341, VWC2L, UBE2L3, PDE1C, ZHX1-C8orf76,
ZHX1, TOP3B, PDE1A, VNN3P, PHF13, PRM3, NAGLU, CCAR1, ATP5MC3, DEDD, SCRIB, KCNIP4, PARL, FYCO1, ZNF2, TM2D2, STK40, GFER, ADAM9, SYNGR1, SCAF1, CTBP1, KBTBD6, ZFYVE1, SNX12,
FBXO38, KANSL3, BTRC, ZNF391, ZNF189, MRPL50, ZNF221, UBE2E3, GSTA4, STX16, EPC1, RPS27, H4C2, USP28, SLK, FGGY, NEUROD4, SIAH1, RBBP5, H4C4, G6PC1, LTA4H, PDGFB, SH3BP5L, PPRC1,
ZMYM3, SCRT1, OGDHL, H4C3, PPP1R12C, ABCF2, SCAMP5, GAB2, NUP214, CNOT2, H4C15, H4C14, SCGN, CUEDC1, CCDC126, PRKCA, FNBP4, C2CD5, ZSCAN22, TRAK2, STRADB, PRAME, BAGE4, BAGE3, BAGE,
PRPF3, PREPL, CAMKMT, ZFYVE28, CRKL, CFAP99, STK25, CAMLG, IFT70A, GPANK1, CSNK2B, PSMC1, CHFR, KBTBD7, ZFYVE19, TRAF1, NSD1, EIF2D, DNAJC17, UBR2, RPGRIP1L, FTO, UBE3D, C21orf58, NELFA,
MAZ, ANK1, SIRT2, NFKBIB, CLCN3, IL1R1, EEF2K, SVOP, CHCHD3, LSM10, KIFC3, CHRM4, VPS50, HEPACAM2, FARSA, AMMECR1, MED23, ZNF133, MUS81, ILF3, WASHC2C, WASHC2A, VTA1, NMBR, COL21A1,
NGDN, COXFA4, C4BPB, UGT2A3, ZSCAN12, IGF1R, CHMP3, ZCCHC4, TAL1, SLMAP, B3GALNT2, GTF2H2, ZNF451, SYMPK, PI16, FOXA3, TSLIG3B, TTC14, SF3A3, RRBP1, CPPED1, ZSWIM1, BAIAP2L2, CCZ1B, C3orf86P,
TMEM101, UTP11, STMN3, INTS10, CCM2, CFAP276, KDM1A, ZNF749, OPA1, CLEC16A, ZNF337, RPS6KB2, FASN, UQCRH, PSMG4, NUTF2, LRRC41, GTF2I, CENPT, ZBTB38, DDX1, NUP35, ZC3H11A, RAB32, WDR46,
PFDN6, NTAN1, NOP14, GRK4, ZNF614, RPF1, BLOC1S5, AGPS, ZNF644, VGF, FBXO48, APLF, AAR2, FCHSD2, UBA5, KMT2B, CRK, TMEM70, INTU, HPD, FBXO30, CTU1, PUM1, DNAJB2, KIFC1,
NPRL2, CYB561D2, THYN1, SLC39A7, RXRB, ACAD8, AHCY, WNK1, SRSF6, PSMD9, POT1, IFT140, CRAMP1, ALKBH3, TRAF7, UBAC1, TFEB, TANK, NCLN, COPS7B, ACVR1B, EPB41L1, DMAP1, SKIL, H4C8,
PNPLA6, PGM2L1, UBQLN4, SYNGR4, NCOA5, LAMTOR2, ST7, TXNDC15, TMEM160, SRSF4, KPNB1, WDR87, SIPA1L3, C19orf53, ATP6V1B2, AP2M1, FIGN, TNFAIP1, IFT20, FRA10AC1, EEIG1, BNIP1, TMCO2, SPINK4, SNX16,
TMEM91, RSPH3, RHOBTB2, POLR3E, B9D2, ZNF32, LEPROTL1, GSK3A, STAT3, LARS2, IPO8, QTRT2, CCDC191, RAB30, MBD2, CDH23, MMP24, KRTAP9-6, OR1E2, EIF3E, NRBF2, DESI2, TMEM245, COX7C, UMAD1,
NMT1, DCAKD, ZNF230, IMPACT, DGAT1, HSPA13, PDE4C, IL7, CPNE9, PTGES3, PANK1, HEMK2, LUC7L2, FMC1-LUC7L2, FMC1, PA2G4, YJU2, TMEM258, SUGP1, MAU2, FEN1, SKIC2, NELFE, C4B_2, C4B,
MLLT10, SLC25A6, MST1, ZNF74, SMIM13, GALM, AP2B1, MRPL40, LUC7L, HIRA, DNPH1, TRAPPC3, COIL, RABAC1, CAMKK2, MGRN1, BICD2, ZNF235, WARS2, CWC22, TRUB2, COQ4, DNM1, CIZ1, AKR1E2,
BUB3, SMIM12, USP22, TJP1, MRPS31, FIS1, ZSWIM9, ZC3H12D, UQCC1, PTK2, NLRC4, LIG1, COX7A2, GTF2H2C, ZC3H6, PIP4P1, CASP8, RTL10, GNB1L, SNX27, SMARCB1, RPP40, MARS1, DNASE1, ARHGAP9,
IFT56, RPS7, PEX26, KRR1, RPA2, MRFAP1, GATB, SOCS7, CFAP206, SMARCAL1, N4BP2L2, MED18, LRRC66, WDR36, TRIP4, DYNLT4, RPL23A, EMSY, BTBD19, TCP11L1, BLOC1S4, FBXW11, ELMOD1, DDX18, NOL11,
GPKOW, CAPN10, BAX, RBM4B, KIF15, KIAA1143, GDAP1, EBAG9, AKIRIN2, SEC11C, GOSR1, CUTC, COX15, CA5A, SPRYD4, PTCHD4, HBP1, COX16, ATP13A1, SYPL1, LAMTOR1, ATP5PO, ZNF223, SYT3, ATP5F1D,
ADCYAP1, POLR1H, SNRPE, KCNK12, BIRC5, SELENOT, RPL27, PNISR, FAM168A, CNIH4, CDC5L, USP14, UAP1, SAYSD1, NECAP1, GP1BB, MKS1, ETFDH, C4orf46, ZNF260, PPT1, PHLPP1, CACNG3, MRPS33, ZNF84,
SETMAR, PTBP3, HTRA2, HERC1, SLC40A1, ATL3, CCDC92B, RBM14-RBM4, RBM14, PACS2, NDUFS7, BRF1, ATG9A, APOH, ANKZF1, NUP205, TMCO6, TMEM222, SPDYE14, SPDYE10, FAM168B, XTBD1, SDCBP2, SAR1B, ADO,
RAB3GAP2, GPT2, C4BPA, WWP1, SUZ12, ZNF140, SRP19, KIAA1586, OAZ1, VIPAS39, USP35, SLC25A51, SCRT2, KCTD21, IGF2R, CTF1, AHSA1, SLC25A12, RPL5, ZMAT5, UQCR10, SUPV3L1, PES1, OR8G2P, MTERF1,
COG2, CBX7, BUB1B, SHLD2, MRPL44, GLUD1, IKZF2, RXRA, RFFL, MRPS14, METTL8, LRIF1, LASP1, KYNU, DNM1L, DCAF17, C1orf74, REXO2, ZSCAN30, TAF7, GTF2H2C_2, RUNDC3A, PPP1R13L, POLR1G, NDUFB7,
UBE2E2, PPP2R3B, PHF21A, NBN, MAPK14, JOSD2, INTS5, UNC93A, OXA1L, NDUFAF5, HMGCL, ESF1, TDP2, IMP4, GLIPR1L2, CIC, VMA22, ACOT13, ZNF318, RBKS, MRPL16, MNAT1, EIF2B3, CCNL1, BAIAP2,
BABAM2, MTLN, DERL1, PXT1, MARCHF7, KCTD20, CPEB2, CCAR2, TTC1, SEC22B, RANGAP1, PLA2G7, GCFC2, FCSK, CDKAL1, ATP5MF-PTCD1, ATP5MF, NFU1, MAD2L1BP, GTPBP2, GTF3C3, AP3S2, TDRKH, OXSR1, HSD17B4,
DAXX, CEP128, ACIN1, ZNF165, CSTPP1, ZC3H7A, RTEL1, RPP30, PTPRN, MRPL19, ACTR3B, ACOX2, UBE2Q1, TBC1D19, AURKAIP1, APBB1, SMTN, SEZ6, NOS3, PIPOX, NCOA3, HP1BP3, METTL26, SEPTIN7, PPOX,
NSD2, MEIS1, HBS1L, TPH2, SMAD7, NRL, LOC110384692, C4A, ZNF615, TPBGL, PDE6D, ITPR1, ZCCHC8, VDAC2, TRMT61A, PATZ1, LRRC37A3, DYNLRB2, UNC80, TMCC2, SNX17, RRP36, EIF2B4, WBP1L, KCNH6,
DDX39A, COG7, TEDC1, PKNOX1, GOT2, UQCC4, ARHGEF12, ZW10, SLITRK3, FAM227B, EPS8L3, DTWD1, SKA2, PRR11, DDX50, CNPY2, EPC2, COMMD3-BMI1, COMMD3, SPEF2, SEC16B, GPR158, GNG4, NTPCR, MPV17L2,
RIF1, UTP3, MAF1, VILL, GINS3, SLC44A1, SKAP2, MRPL3, CREBL2, COMT, SMIM8, YLPM1, IZUMO1, CD46, ATXN7L3, ZNF37A, WRNIP1, WIPF2, SLFN14, RRP15, H2BC12, H2AC12, WDR74, SUFU, STK4
